GO term: Atg1/ULK1 kinase complex
Species: Gallus gallus
Database: Gene Ontology annotations
Description: A protein complex consisting of Atg1 (or Atg1 homologs e.g. ULK1, ULK2 in mammals) and Atg13 along with other proteins that regulate its function (e.g. Atg17 in yeast or RB1CC1(FIP200) in mammals). This complex has serine/threonine protein kinase activity and is involved in autophagosome formation.
Identifier: GO:1990316
Synonyms: ATG1 kinase complex; ATG1-ATG13 complex; ATG1/ULK1 signaling complex; Atg1p signalling complex; autophagy-initiation complex; ULK complex
Parent terms: is a serine/threonine protein kinase complex; part of cytoplasm
Aspect: cellular component
Evidence codes: IBA biological aspect of ancestor; IEA electronic annotation

Genes annotated directly (4):
- RB1CC1 (RB1 inducible coiled-coil 1): part of, IBA; IEA
- TBC1D5 (TBC1 domain family member 5): colocalizes with, IEA
- C9orf72 (C9orf72-SMCR8 complex subunit homolog): colocalizes with, IEA
- ATG101 (autophagy related 101): part of, IBA; IEA

Genes annotated directly: part of, IEA (4):
- ATG13 (autophagy related 13)
- SESN2 (sestrin 2)
- SMCR8 (Smith-Magenis syndrome chromosome region, candidate 8)
- ULK1 (unc-51 like autophagy activating kinase 1)
